Organism: Rattus norvegicus
Source: MSigDB C2, Enrichment Map gene sets
Note: members projected from human orthologs

Genes (28):
- Akt1 (AKT serine/threonine kinase 1)
- Akt3 (AKT serine/threonine kinase 3)
- Cxcr4 (C-X-C motif chemokine receptor 4)
- Flt1 (Fms related receptor tyrosine kinase 1)
- Gna11 (G protein subunit alpha 11)
- Gna12 (G protein subunit alpha 12)
- Gna13 (G protein subunit alpha 13)
- Gna14 (G protein subunit alpha 14)
- Gna15 (G protein subunit alpha 15)
- Gnai1 (G protein subunit alpha i1)
- Gnai2 (G protein subunit alpha i2)
- Gnai3 (G protein subunit alpha i3)
- Gnao1 (G protein subunit alpha o1)
- Gnaq (G protein subunit alpha q)
- Gnaz (G protein subunit alpha z)
- Itgav (integrin subunit alpha V)
- Jak2 (Janus kinase 2)
- Mapk1 (mitogen activated protein kinase 1)
- Mapk3 (mitogen activated protein kinase 3)
- Pdgfb (platelet derived growth factor subunit B)
- Pdgfrb (platelet derived growth factor receptor beta)
- Rac1 (Rac family small GTPase 1)
- Rhoa (ras homolog family member A)
- S1pr1 (sphingosine-1-phosphate receptor 1)
- S1pr2 (sphingosine-1-phosphate receptor 2)
- S1pr3 (sphingosine-1-phosphate receptor 3)
- Src (SRC proto-oncogene, non-receptor tyrosine kinase)
- Vegfa (vascular endothelial growth factor A)

Pathway: PID_S1P_S1P3_PATHWAY
